GeneSigDB Published Gene Signatures
Organism: Homo sapiens
Source: Harmonizome
Gene signatures reported in the literature that were derived from analysis of transcriptomic or proteomic data

## 15833844-Table2b
Genes: BNIP3, CALML3, FCER1A, KANK1, STN1, ZNF185

## 19120899-Table2b
Genes: BCL2, CASP10, CASP8, DIABLO, MBNL2

## 19486012-Table2a
Genes: ACTA2, CDH1, COL16A1, LTBP2, ZEB2

## 15073102-Table2b
Genes: CDC42BPA, GNAZ, MTDH

## 15352029-TableII-UpRegulated
Genes: CAT, EBPL, PTGS2, SELENOP, TNF

## 20062080-Table3
Genes: C19orf53, MUC3A, NFE2L3, XPNPEP2

## 19486012-Table2b
Genes: ACTA2, CDH1, COL16A1, LTBP2, ZEB2

## 16529784-Table8
Genes: CDK1, ESM1, MAOA, MAOB

## 15501956-Table6
Genes: FAF1, IGF1, IRAK1, PAWR, TNFSF13B

## 20068076-Table4
Genes: MIR191, MIR25, MIR34A, MIR34C, MIRLET7E

## 15790403-Table2
Genes: ACSL1, CCNG2, MME, SPINT2

## 15523429-Table1
Genes: CCN2, MMP1, MMP3, PLA2G4A

## 19047114-Table2
Genes: ADAMTS9, CDH9, CTH, GRB14, IGFBP1, NDRG1

## 16467079-Table2b
Genes: KIRREL1, NAP1L2

## 12969976-Table2
Genes: DAD1, RAD51, RAN, RING1

## 12874079-Table3e
Genes: COX7A1, CYP2J2, SLC25A4

## 20679228-TableS2
Genes: AFF3, BCL2L14, CD24, CD8A, HSPE1, NFE2L3

## 16232197-Table3
Genes: ABCE1, EIF4E, FGF5, HIBCH, PMS1

## 15013775-Table2
Genes: ARHGDIB, CST3, CXCL8, MPO

## 20179162-Table3c
Genes: BBC3, BCL2, BCL2L1, BCL2L2, BID, MCL1

## 17699766-Table2b
Genes: CENPA

## 14966907-table3
Genes: ALDOB, BECN1, RAD51AP1, RBBP4

## 11156382-Table2
Genes: EGFR, TIMP3

## 18321301-Table2d
Genes: CAND1, KPNA4, MBD4, SCFD1, SMARCA4

## 12873975-Table2a
Genes: CDC25B, FADD, FSCN1, HLA-B, SPARC

## 19047894-Table2b
Genes: CBLB, RAB29, RHOB, ZFYVE16

## 15753138-Table1
Genes: GCLM, GSS, SRD5A1

## 15073102-Table2a
Genes: ADGRG6, DCK, DTL

## 15711544-Table2
Genes: ACE, ACSM3, BPHL, ILF3, PIK3C3, ZKSCAN5

## 20459861-Table2
Genes: ABTB2, FAM13A, IL7R, LGALS8, PLAC8

